Compound: cladribine
Species: Homo sapiens
Database: Probes & Drugs

Targets (20):
- POLA1 (DNA polymerase alpha 1, catalytic subunit): inhibitor
- PDE4D (phosphodiesterase 4D): biochemical pActivity 6.01
- PNP (purine nucleoside phosphorylase): inducer; biochemical pActivity 8.64
- TP53 (tumor protein p53): biochemical pActivity 4.75
- RORC (RAR related orphan receptor C): biochemical pActivity 4.7
- HTT (huntingtin): biochemical pActivity 5.35
- PARP1 (poly(ADP-ribose) polymerase 1): inducer
- PDE3A (phosphodiesterase 3A): biochemical pActivity 4.55
- RRM2B (ribonucleotide reductase regulatory TP53 inducible subunit M2B): inhibitor
- ADORA2A (adenosine A2a receptor): biochemical pActivity 4.69
- POLE4 (DNA polymerase epsilon 4, accessory subunit): inhibitor
- ADA (adenosine deaminase): inhibitor
- POLE3 (DNA polymerase epsilon 3, accessory subunit): inhibitor
- RXFP1 (relaxin family peptide receptor 1): biochemical pActivity 4.72
- POLE2 (DNA polymerase epsilon 2, accessory subunit): inhibitor
- ADORA1 (adenosine A1 receptor): biochemical pActivity 5.13
- POLE (DNA polymerase epsilon, catalytic subunit): inhibitor
- RRM2 (ribonucleotide reductase regulatory subunit M2): inhibitor
- LMNA (lamin A/C): biochemical pActivity 6.15
- RRM1 (ribonucleotide reductase catalytic subunit M1): inhibitor
